# ZNF66 (zinc finger protein 66)

Organism: Homo sapiens
Source: ChEA3 tissue library, cervix
Content: genes co-expressed with the factor in samples of this tissue

Co-expressed genes (300):
UBTFL11 OPRK1 SLC25A48 IL1RAPL1 CELF5 CDKL1 SPATA4 SERAC1 RPS2P45 CTD-2062F14.2 AC091493.1 RP11-325O24.5 RPS3AP46 USF1 DCLRE1C GRIA4 ELAVL3 AC083899.1 LRRC4C GNPTAB PPIL6 GPR35 TBR1 AMER3 AC008686.1
ADRB1 MYO3B FAM76A SYCP3 SLC26A4 CACNA1E LLNLF-187D8.1 MIR9-1HG AC074141.3 EMCN HMGN1P14 GCM1 LRRC37A FAM110D LMO3 CD3G PPIAL4G ADAMTS18 ENPP1 NIFKP4 DOK2 PAX5 RP1-34L19.1 KCNMB4 ABC7-42418200C9.1
HNF1B LRRC19 PSG2 PPARA RND2 RP11-638L3.4 CT45A9 DNAJB5P1 HABP2 RNF5P1 RP11-788M5.3 CT45A8 OR2A2 MYADML KRT18P36 ZNF683 ATP5MC2P4 BCLAF1P2 ZNF333 HMGN1P16 RP1-203P18.1 GAPDHP68 FOXJ1 NOVA1 RPSAP6
CBX3P9 FOXB1 PDILT HMGB3P24 BAG4 RIPPLY3 POU2F3 TRIM67 HTATSF1P1 RP11-350G24.2 RP11-1021N1.1 FBXL17 AFMID TCEANC RP5-928E24.4 RP11-820K3.2 IRX2 RP11-345J4.3 ZNF385D RP11-475E11.9 ARHGAP44 CACNA1A FAM234B SHROOM1 DPP6
SIX3 GBP1P1 GNRHR2P1 ZSWIM1 MTX1LP MS4A10 SCUBE1 RAB12 PAK5 F8A2 GPLD1 AC005086.2 RPL7AP66 LYPD4 BTBD7P1 CTC1 GPM6B ZNF284 BROX GLDN GLRA1 ASPRV1 PDE11A SRGAP2B ICA1L
ITGAD ZNF483 KB-1980E6.2 GNG3 EMX2 ADAM5 CPEB1 RP11-154D6.2 TPI1P1 CCNDBP1 ZNF578 CTD-2521M24.13 USP27X PCNX2 GDF5 RP5-994D16.11 ZNF286B MIGA1 ADCY9 RP11-628J14.1 ANKRD13D FAM124A ZNF792 KLK2 KLHDC1
RHD ABC13-48559800H2.1 PPM1N AC004386.4 RP4-569D19.5 FKBP9P1 U2AF1L4 CNDP1 PIGX RP11-266L9.1 RND1 C9orf78 CNR2 NUDT4B NUDT4P2 CALHM1 ASGR1 ANKS4B TRIM72 RP11-362F19.2 SLC60A2P1 SYCE1L IPO8P1 MED15P9 SHANK1
MEMO1 SFI1 SLC4A1 ITPRIPL1 ZC2HC1C AC006509.7 CACNA1D RP11-29H23.5 FGF8 AC002310.17 NKX3-1 MIXL1 CTD-2165H16.3 SLITRK1 KLK7 MS4A4E KLHL30 ATP8A2 DAW1 RP11-717K11.2 GDPGP1 ALG14 EFR3B MDGA2 KCNT1
KBTBD7 RP11-451G4.2 CCL26 CDH7 ZNF75A SLC25A42 RP11-483G21.3 CELF4 SLC22A2 MAST3 AC013470.6 ZBTB20 NOVA2 NEUROD1 SLC15A1 PMF1-BGLAP METTL16 CCNC MSX1 SHOX CEBPZOS CTD-3105H18.18 STK31 CT55 KXD1
FAM178B DAPL1 CD180 SARDH FOXP2 RAB2B LIN52 DPF3 ERBB3 RP11-24B13.2 MOGAT3 AC000367.1 SULT1A1 RP11-349N19.2 ZNF570 ZNF514 BTN3A2 RP11-288C17.1 EIF4BP7 TSPOAP1 PRCP ZNF610 GPATCH2 CFAP157 MUC17
ZNF285 POPDC2 PRR15L SPMIP5 RIMKLBP1 SLC35G5 MMACHC ZNF688 AGBL2 CDH4 KLLN TTC39C ZSCAN4 CNKSR2 CNGB1 PARD6B COMP STAG2 CDC42SE1 TPSB2 SLC36A3 TLK1 SLC41A2 SCRG1 KLHL34
RBFOX3 FAM149A ZNF320 KLHL33 DNAH2 PCDHGB6 TIPE1 AICDA RSRC1 FAM27E3 WBP2NL SLITRK4 FILIP1 GFAP IL12RB1 RNF122 IBA57 VAMP2 SH3GL3 ODAD3 RBM43 C16orf54 RP11-354K4.1 RNASEH2B SLC23A3
